# desmoid tumor

Organism: Homo sapiens
Source: GenCC gene-disease validity submissions

Genes (1):
- APC (APC regulator of Wnt signaling pathway): strong (autosomal dominant, Genomics England PanelApp); definitive (autosomal dominant, G2P) PMID:8940264 PMID:8968744

Identifier: MONDO:0007608
